Disease: CHIME syndrome
Species: Mus musculus
Database: Alliance of Genome Resources disease annotations
Description: A syndrome characterized by colobomas, congenital heart defects, migratory ichthyosiform dermatosis, intellectual disability, and ear anomalies that has material basis in homozygous or compound heterozygous mutation in the PIGL gene on chromosome 17p11.2.
Identifier: DOID:0112152
Synonyms: CHIME; coloboma, congenital heart disease, ichthyosiform dermatosis, impaired intellectual development, and ear anomalies syndrome; coloboma, congenital heart disease, ichthyosiform dermatosis, intellectual disability, and ear anomalies (CHIME) syndrome; coloboma-congenital heart disease-ichthyosiform dermatosis-intellectual disability-ear anomalies syndrome; coloboma, congenital heart disease, ichthyosiform dermatosis, mental retardation, and ear anomalies syndrome; congenital disorder of glycosylation due to PIGL deficiency
Parent terms: is a autosomal recessive disease; is a intellectual disability; is a coloboma; is a congenital heart disease; is a ichthyosis; is a Neurocutaneous Syndromes; is a Conductive Hearing Loss
Evidence codes: IEA electronic annotation

Associated genes (1):
- Pigl (phosphatidylinositol glycan anchor biosynthesis, class L): implicated via orthology, IEA based on PIGL (Hsa)
